Organism: Mus musculus
Source: miEAA, miRTarBase mature

microRNAs (1):
- mmu-miR-20a-5p

microRNA set: KDM6B
